# CX1632/S 47445

Organism: Homo sapiens
Source: DGIdb

Targets (4):
- GRIA1 (glutamate ionotropic receptor AMPA type subunit 1): TdgClinicalTrial
- GRIA2 (glutamate ionotropic receptor AMPA type subunit 2): TdgClinicalTrial
- GRIA3 (glutamate ionotropic receptor AMPA type subunit 3): TdgClinicalTrial
- GRIA4 (glutamate ionotropic receptor AMPA type subunit 4): TdgClinicalTrial
